# positive regulation of protein localization to centrosome

Organism: Mus musculus
Source: Gene Ontology annotations
Aspect: biological process
Evidence codes: IEA electronic annotation; IMP mutant phenotype; ISO sequence orthology; ISS sequence or structural similarity

Any process that activates or increases the frequency, rate or extent of protein localization to centrosome.

Genes annotated directly (3):
- Bicd1 (BICD cargo adaptor 1): involved in, ISO
- Pard6a (par-6 family cell polarity regulator alpha): involved in, ISS; ISO
- Apc (APC, WNT signaling pathway regulator): involved in, IMP (occurs in colon epithelial cell; has input Dnai1; has input Ndel1) PMID:28057765; ISO

Genes annotated directly: involved in, IEA; ISO (4):
Gsk3b Cep250 Nup62 Mark4

Identifier: GO:1904781
Synonyms: positive regulation of protein localisation to centrosome; up regulation of protein localisation to centrosome; up regulation of protein localization to centrosome; up-regulation of protein localisation to centrosome; up-regulation of protein localization to centrosome; upregulation of protein localisation to centrosome
Parent terms: is a positive regulation of protein localization; is a regulation of protein localization to centrosome
Regulates: positively regulates protein localization to centrosome
